PMC3334867 F5
Homo sapiens, Enrichr library PFOCR Pathways 2023

Study: PMC3334867
Set type: genes read from a pathway figure of a published paper
Resource: https://pfocr.wikipathways.org/

Genes (9):
CLC, CNTF, IFNG, LIF, OSM, SOCS1, SOCS3, STAT1, STAT3
